SENREBOTASE
Homo sapiens, DGIdb

Targets (6):
- ADRA1A (adrenoceptor alpha 1A): TdgClinicalTrial
- ADRA2C (adrenoceptor alpha 2C): TdgClinicalTrial
- ADRA2B (adrenoceptor alpha 2B): TdgClinicalTrial
- ADRA1B (adrenoceptor alpha 1B): TdgClinicalTrial
- ADRA1D (adrenoceptor alpha 1D): TdgClinicalTrial
- ADRA2A (adrenoceptor alpha 2A): TdgClinicalTrial
